# P31-FUJ

Organism: Homo sapiens
Source: Harmonizome dataset Sanger Dependency Map Cancer Cell Line Proteomics
Set type: cell line
Association: gene-cell line associations by differential expression of genes across cell lines
Measurement: protein expression by mass spectrometry

Higher abundance (97):
DIS3, PYCARD, KNOP1, ABRACL, ARPC3, PRAM1, TWF2, MYCBP2, RPL35A, PRKCD, RNASEH2A, OSTF1, RHOG, CHMP2A, UCHL3, S100A8, COPB2, VASP, TECR, SENP3, MAPKAPK5, ALOX5AP, TAOK3, RSU1, SNX9,
TEX2, LIMS1, ARPC2, CAT, SP3, RPL15, RPS9, TBXAS1, FDPS, ACTR2, FKBP8, TRIM21, DHPS, ECE1, ARPC1B, RAB8A, MNDA, ITGB2, ARPC5, SH3BGRL, POLR2D, CEP295NL, ACTR3, MSRA, SHKBP1,
RAB8B, PGM2, PNP, VRK3, SEC24D, RB1, MAN2B1, SNRPD1, ARL8A, ASNS, RPL6, PRKAB1, AP3B1, GLUL, RNASEH2C, AGL, ARPC4, XPO4, ITGAM, TPP2, CSTA, PRDX5, CLEC2B, ACLY, RPL37A,
AP3S1, RPL3, PREP, NEK9, ESD, GBE1, TBC1D5, FCGRT, LOC102723922, RAC2, ALG5, COPG2, SERPINB1, RNPEP, RPL18A, CTSG, COPA, ATG5, KLC2, DHX34, SAMHD1, S100A9

Lower abundance (98):
HSPD1 RFX5 RCN2 MRPL24 MIOS SDK1 MRPS23 ANKMY2 EIF1AX OBSL1 PINX1 YARS2 TDRD5 RSF1 MRPL50 KIR2DS3 MRPL21 PURB ENTPD8 EHBP1 CD58 CDK12 ANO6 MAD1L1 ZFR
SARS2 TOPBP1 HAUS8 RBM25 ECHS1 FAHD1 MRPS28 MRPS22 MRPL33 WNT9A EHMT1 BAD ZNF579 EPN3 B3GAT3 INIP RBM19 STX10 MRPL47 C1orf122 STX5 CEBPZOS ATP1B1 IFT88 TACSTD2
MTRF1 PYCR2 LRBA GRSF1 RNF25 TSPAN3 CELF1 EYA3 UNG KIF15 TXN2 LOC105371745 MRPL49 RMDN3 ANLN DCP1B CCDC47 SYNJ2BP LMNA PLXNB2 MRPS11 SBDS GRAMD1A SPNS1 SNTB2
TMEM192 NUCB1 TWF1 BAIAP2 BCL2L1 MAP3K7 UQCRFS1 TCAF1 INTS9 TMTC3 LOC101927523 MGST2 TOR1AIP2 ETFDH IRF8 FASTKD4 MRPL39 VAMP2 MRPL45 DNAJC11 TIMM21 HSD17B7 ANXA2

Link: https://cellmodelpassports.sanger.ac.uk/passports/SIDM00363
